Curated Gene Ontology annotations of one organism
Evidence codes: ISS sequence or structural similarity

mitochondrial inner membrane (cellular component, GO:0005743)
- MT-CYB (Cytochrome b): located in, ISS

Organism: Eliurus minor
